# systemic juvenile rheumatoid arthritis

Organism: Homo sapiens
Source: DISEASES (Jensen lab), knowledge channel; confidence from 1 to 5

A rheumatoid arthritis that involves an autoimmune disease onset in children under 16 which attacks the healthy cells and tissue of located in joint.

Genes annotated directly: confidence 5, MedlinePlus (28):
- ANKRD55 (ankyrin repeat domain 55)
- CCN6 (cellular communication network factor 6)
- CD247 (CD247 molecule)
- CTLA4 (cytotoxic T-lymphocyte associated protein 4)
- FAS (Fas cell surface death receptor)
- HLA-A (major histocompatibility complex, class I, A)
- HLA-B (major histocompatibility complex, class I, B)
- HLA-DPB1 (major histocompatibility complex, class II, DP beta 1)
- HLA-DQA1 (major histocompatibility complex, class II, DQ alpha 1)
- HLA-DQB1 (major histocompatibility complex, class II, DQ beta 1)
- HLA-DRB1 (major histocompatibility complex, class II, DR beta 1)
- HLA-G (major histocompatibility complex, class I, G)
- IL2RA (interleukin 2 receptor subunit alpha)
- IL2RB (interleukin 2 receptor subunit beta)
- IL6 (interleukin 6)
- LACC1 (laccase domain multifunctional purine nucleosidase 1)
- MIF (macrophage migration inhibitory factor)
- PTPN2 (protein tyrosine phosphatase non-receptor type 2)
- PTPN22 (protein tyrosine phosphatase non-receptor type 22)
- RUNX1 (RUNX family transcription factor 1)
- SLC11A1 (solute carrier family 11 member 1)
- STAT4 (signal transducer and activator of transcription 4)
- TNF (tumor necrosis factor)
- TNFAIP3 (TNF alpha induced protein 3)
- TRAF1 (TNF receptor associated factor 1)
- TYK2 (tyrosine kinase 2)
- UBE2L3 (ubiquitin conjugating enzyme E2 L3)
- ZFP36L1 (ZFP36 like 1 zinc finger CCCH-type)

Identifier: DOID:676
Synonyms: juvenile arthritis; JUVENILE ARTHRITIS DUE TO DEFECT IN LACC1; Juvenile-Onset Still's Disease; Juvenile Onset Still Disease; juvenile rheumatoid arthritis; Still's disease
Parent terms: is a rheumatoid arthritis
